# OLFM4

Organism: Homo sapiens
Source: Enrichr library BioPlex 2017
Set type: proteins that physically interact with the named protein or belong to its complex
Resource: http://bioplex.hms.harvard.edu/

Genes (16):
- PDF (peptide deformylase, mitochondrial)
- DDX11L8 (DEAD/H-box helicase 11 like 8 (pseudogene))
- FAAP100 (FA core complex associated protein 100)
- RBPMS (RNA binding protein, mRNA processing factor)
- INTS6 (integrator complex subunit 6)
- P3H3 (prolyl 3-hydroxylase 3)
- MTFR1L (mitochondrial fission regulator 1 like)
- POFUT4 (protein O-fucosyltransferase 4)
- NID2 (nidogen 2)
- DHFR2 (dihydrofolate reductase 2)
- BMP7 (bone morphogenetic protein 7)
- GNL3L (G protein nucleolar 3 like)
- RDH13 (retinol dehydrogenase 13)
- SDF2L1 (stromal cell derived factor 2 like 1)
- ERF (ETS2 repressor factor)
- ETV3 (ETS variant transcription factor 3)
